Disease: short stature, facial dysmorphism, and skeletal anomalies with or without cardiac anomalies 2
Species: Rattus norvegicus
Database: Rat Genome Database disease ontology annotations
Description: A syndrome characterized by reduced growth, thin and short long bones, distinctive facial dysmorphism, dental and skeletal abnormalities, and absence of developmental delay or intellectual disability that has material basis in homozygous or compound heterozygous mutation in the SCUBE3 gene on chromosome 6p21.31.
Identifier: DOID:0112358
Synonyms: SSFSC2
Parent terms: is a autosomal recessive disease; is a Short Stature, Facial Dysmorphism, and Skeletal Anomalies with or without Cardiac Anomalies
Evidence codes: ISO sequence orthology

Genes annotated directly (1):
- Scube3 (signal peptide, CUB domain and EGF like domain containing 3): ISO from OMIM; ISO from ClinVar PMID:25741868
